abnormal eye anterior chamber depth
Mus musculus, Mouse Genome Informatics, Mammalian Phenotype annotations of single-gene genotypes

anomaly in the distance between the iris and the cornea at the center plane (maximum distance) of the eye anterior chamber compared to controls

Identifier: MP:0011960
Synonyms: abnormal ACD
Parent terms: is a abnormal eye anterior chamber morphology
Child terms with annotated genes: decreased eye anterior chamber depth (5); increased eye anterior chamber depth (8)

Genes whose perturbation gives this phenotype (50):
- Cstb (cystatin B): Cstb<tm1b(EUCOMM)Wtsi>/Cstb<tm1b(EUCOMM)Wtsi>
- Abhd15 (abhydrolase domain containing 15): Abhd15<tm1b(KOMP)Wtsi>/Abhd15<tm1b(KOMP)Wtsi>
- Wbp1l (WW domain binding protein 1 like): Wbp1l<tm2b(EUCOMM)Hmgu>/Wbp1l<tm2b(EUCOMM)Hmgu>
- Hibadh (3-hydroxyisobutyrate dehydrogenase): Hibadh<tm1b(EUCOMM)Wtsi>/Hibadh<tm1b(EUCOMM)Wtsi>
- Vars2 (valyl-tRNA synthetase 2, mitochondrial): Vars2<em1(IMPC)Bay>/Vars2<+>
- Phf8 (PHD finger protein 8): Phf8<tm1dIcs>/Y; Phf8<tm1dIcs>/Phf8<tm1dIcs>
- Ube3b (ubiquitin protein ligase E3B): Ube3b<em1(IMPC)Bay>/Ube3b<+>
- Trpm6 (transient receptor potential cation channel, subfamily M, member 6): Trpm6<tm1b(KOMP)Wtsi>/Trpm6<+>
- Ambra1 (autophagy/beclin 1 regulator 1): Ambra1<em1(IMPC)Bay>/Ambra1<+>
- Rnft2 (ring finger protein, transmembrane 2): Rnft2<tm1b(EUCOMM)Hmgu>/Rnft2<tm1b(EUCOMM)Hmgu>
- Fzd8 (frizzled class receptor 8): Fzd8<em1(IMPC)Bay>/Fzd8<em1(IMPC)Bay>
- Dact2 (dishevelled-binding antagonist of beta-catenin 2): Dact2<tm1b(EUCOMM)Wtsi>/Dact2<tm1b(EUCOMM)Wtsi>
- Plekhg3 (pleckstrin homology and RhoGEF domain containing G3): Plekhg3<tm1b(EUCOMM)Hmgu>/Plekhg3<tm1b(EUCOMM)Hmgu>
- Dhx40 (DEAH-box helicase 40): Dhx40<tm1b(KOMP)Wtsi>/Dhx40<tm1b(KOMP)Wtsi>
- Nr1d1 (nuclear receptor subfamily 1, group D, member 1): Nr1d1<tm1(KOMP)Vlcg>/Nr1d1<tm1(KOMP)Vlcg>
- Tead1 (TEA domain family member 1): Tead1<tm1b(KOMP)Wtsi>/Tead1<+>
- Sbk1 (SH3-binding kinase 1): Sbk1<tm1b(EUCOMM)Wtsi>/Sbk1<tm1b(EUCOMM)Wtsi>; Sbk1<tm1b(EUCOMM)Wtsi>/Sbk1<+>
- Podn (podocan): Podn<tm1b(KOMP)Wtsi>/Podn<tm1b(KOMP)Wtsi>
- Bkgd (beta-keto-L-gulonate decarboxylase): 4931406C07Rik<tm1b(EUCOMM)Wtsi>/4931406C07Rik<tm1b(EUCOMM)Wtsi>
- Bmp4 (bone morphogenetic protein 4): Bmp4<tm1b(EUCOMM)Hmgu>/Bmp4<+>
- Pcif1 (phosphorylated CTD interacting factor 1): Pcif1<em1(IMPC)Bay>/Pcif1<em1(IMPC)Bay>
- Rd3 (retinal degeneration 3): Rd3<em1(IMPC)Bay>/Rd3<em1(IMPC)Bay>
- Csf2rb (colony stimulating factor 2 receptor, beta, low-affinity (granulocyte-macrophage)): Csf2rb<tm2b(EUCOMM)Hmgu>/Csf2rb<+>
- Pigq (phosphatidylinositol glycan anchor biosynthesis, class Q): Pigq<tm2b(EUCOMM)Wtsi>/Pigq<+>
- Kank1 (KN motif and ankyrin repeat domains 1): Kank1<em1(IMPC)Bay>/Kank1<em1(IMPC)Bay>
- Ctsh (cathepsin H): Ctsh<tm1b(KOMP)Wtsi>/Ctsh<tm1b(KOMP)Wtsi>
- Gpr101 (G protein-coupled receptor 101): Gpr101<tm1b(KOMP)Mbp>/Gpr101<tm1b(KOMP)Mbp>
- Vps9d1 (VPS9 domain containing 1): Vps9d1<tm1b(KOMP)Wtsi>/Vps9d1<tm1b(KOMP)Wtsi>
- Rpl7l1 (ribosomal protein L7-like 1): Rpl7l1<tm2b(EUCOMM)Hmgu>/Rpl7l1<+>
- Prdm14 (PR domain containing 14): Prdm14<em1(IMPC)Bay>/Prdm14<em1(IMPC)Bay>
- Gpr108 (G protein-coupled receptor 108): Gpr108<tm1b(EUCOMM)Hmgu>/Gpr108<tm1b(EUCOMM)Hmgu>
- Erc1 (ELKS/RAB6-interacting/CAST family member 1): Erc1<tm1b(EUCOMM)Hmgu>/Erc1<+>
- Rad9a (RAD9 checkpoint clamp component A): Rad9a<tm1.1(KOMP)Wtsi>/Rad9a<+>
- Rundc3b (RUN domain containing 3B): Rundc3b<em1(IMPC)Bay>/Rundc3b<em1(IMPC)Bay>
- Pde4dip (phosphodiesterase 4D interacting protein (myomegalin)): Pde4dip<tm1b(KOMP)Wtsi>/Pde4dip<+>
- Slc37a1 (solute carrier family 37 (glycerol-3-phosphate transporter), member 1): Slc37a1<tm1b(EUCOMM)Hmgu>/Slc37a1<tm1b(EUCOMM)Hmgu>
- Rps6kc1 (ribosomal protein S6 kinase C1): Rps6kc1<tm1b(EUCOMM)Wtsi>/Rps6kc1<tm1b(EUCOMM)Wtsi>
- Zfp930 (zinc finger protein 930): Zfp930<tm1b(KOMP)Wtsi>/Zfp930<tm1b(KOMP)Wtsi>
- Gp6 (glycoprotein 6 platelet): Gp6<tm2b(EUCOMM)Hmgu>/Gp6<tm2b(EUCOMM)Hmgu>
- Syngr3 (synaptogyrin 3): Syngr3<em1(IMPC)Bay>/Syngr3<em1(IMPC)Bay>
- Nos2 (nitric oxide synthase 2, inducible): Nos2<em1(IMPC)Bay>/Nos2<em1(IMPC)Bay>
- Adgrg7 (adhesion G protein-coupled receptor G7): Adgrg7<tm1b(EUCOMM)Hmgu>/Adgrg7<tm1b(EUCOMM)Hmgu>
- Il18rap (interleukin 18 receptor accessory protein): Il18rap<tm1b(KOMP)Wtsi>/Il18rap<tm1b(KOMP)Wtsi>
- Rasal3 (RAS protein activator like 3): Rasal3<tm1b(EUCOMM)Hmgu>/Rasal3<tm1b(EUCOMM)Hmgu>
- Rspo1 (R-spondin 1): Rspo1<tm2b(KOMP)Wtsi>/Rspo1<tm2b(KOMP)Wtsi>
- Cbarp (calcium channel, voltage-dependent, beta subunit associated regulatory protein): Cbarp<tm2e.1(EUCOMM)Hmgu>/Cbarp<tm2e.1(EUCOMM)Hmgu>
- Nlrp2 (NLR family, pyrin domain containing 2): Nlrp2<tm1b(KOMP)Wtsi>/Nlrp2<tm1b(KOMP)Wtsi>
- Ecrg4 (ECRG4 augurin precursor): Ecrg4<tm1b(EUCOMM)Hmgu>/Ecrg4<tm1b(EUCOMM)Hmgu>
- Arhgap24 (Rho GTPase activating protein 24): Arhgap24<tm1b(KOMP)Wtsi>/Arhgap24<tm1b(KOMP)Wtsi>
- Myo1a (myosin IA): Myo1a<em1(IMPC)Bay>/Myo1a<em1(IMPC)Bay>

Further genes annotated to more specific terms (13):
Fgf9, Egr1, Sh3pxd2b, Adamts10, Col8a1, Bcar3, Lmx1b, Limk2, Pxdn, Zfp469, Rock2, Wdr45, Tdrd7
